Organism: Homo sapiens
Source: MSigDB 2026.2.Hs, KEGG legacy pathways

Members (44):
HMGCS1, MMUT, HIBADH, HADHB, ECHS1, PCCA, BCAT1, AUH, MCCC1, IVD, DBT, OXCT1, MCCC2, ABAT, ALDH3A2, HADHA, ACADS, BCKDHB, ACADM, AOX1, HIBCH, BCKDHA, ALDH7A1, ACAA1, EHHADH,
ALDH9A1, HMGCL, ACAT1, ACADSB, ALDH1B1, ALDH2, HSD17B10, ACAA2, BCAT2, PCCB, OXCT2, HADH, ALDH6A1, IL4I1, MCEE, ACAT2, ACAD8, HMGCS2, DLD

Gene set: KEGG_VALINE_LEUCINE_AND_ISOLEUCINE_DEGRADATION
Valine, leucine and isoleucine degradation
Exact source: hsa00280
